TG(22:6(4Z,7Z,10Z,13Z,16Z,19Z)/20:1(11Z)/22:6(4Z,7Z,10Z,13Z,16Z,19Z))
Homo sapiens, Harmonizome dataset HMDB Metabolites of Enzymes

Link: http://www.hmdb.ca/metabolites/HMDB55915
Set type: metabolite
Association: protein-metabolite associations by manual literature curation
Measurement: association by literature curation

Genes (34):
APOA1, APOA4, APOA5, APOB, APOC3, APOE, CD36, CEL, CES1, CETP, CPT1A, CPT1B, CPT2, DGAT1, DGAT2, LIPA, LIPC, LIPE, LIPF, LIPG, LPL, MGLL, MOGAT1, MOGAT2, MOGAT3,
MTTP, P4HB, PLB1, PNLIP, PNLIPRP1, PNLIPRP2, PNPLA3, PNPLA4, SLC27A1
